# larval DO2 motor neuron

Organism: Drosophila melanogaster
Source: FlyBase phenotype annotations (phenotypic class, or the anatomical structure affected)

Larval motor neuron that innervates dorsal oblique muscle 2 (muscle 10) via type Ib boutons (Landgraf et al., 1997; Hoang and Chiba, 2001; Meng et al., 2019). It is the second-born U neuron, developing from the second ganglion mother cell that differentiates from neuroblast NB7-1 (Cleary and Doe, 2006; Meng et al., 2019; Seroka et al., 2020). It has a bipolar morphology and a contralateral dendritic arbor (Seroka and Doe, 2019; Meng et al., 2019). It fasciculates with the intersegmental nerve and its soma is in the segment anterior to the muscle it innervates (Landgraf et al., 1997; Zarin and Labrador, 2019).

Genes whose perturbation gives this phenotype (2):
- gsb (gooseberry): gsb<525> PMID:9247329; gsb<01155> PMID:9247329
- hb (hunchback): hb<hs.PS> (ectopic, heat sensitive) PMID:14534589; hb<UAS.cWa> PMID:15691761

Identifier: FBbt:00110228
Synonyms: MN-DO2 neuron; MN10-Ib; U2 motor neuron; U2 neuron
Parent terms: is a U neuron; is a type Ib motor neuron; is a larval internal muscle motor neuron
